EVL (Homo sapiens): relations recorded in MSigDB transcription factor motif sets

EVL has its expression controlled by ETS2; FOXJ1; FOXO4; IRF7; PAX2.